Organism: Mus musculus
Source: MSigDB 2026.2.Mm, BioCarta pathways

Members (6):
Ccl2 Csf1 Il1b Mst1 Tnf Mst1r

Gene set: BIOCARTA_MSP_PATHWAY
Msp/Ron Receptor Signaling Pathway
